# Deafness craniofacial syndrome

Organism: Homo sapiens
Source: Enrichr library Rare Diseases AutoRIF Gene Lists
Set type: genes associated with a disease
Resource: https://amp.pharm.mssm.edu/geneshot/

Genes (91):
ACTB, ACTG1, AHSA1, AMMECR1, ARL13B, BCL6, BCOR, BRAF, CDK10, CHD7, CLPP, COL11A2, COL1A2, DLX5, DUSP6, DYNC1I1, EDNRB, EFTUD2, EIF4A3, ERCC6, ERCC8, EYA1, FGF17, FGF3, FGF8,
FGFR1, FGFR3, FLNB, FLRT3, FRY, FSHB, GATA3, GJA1, GLI3, GNRH1, GNRHR, HESX1, HOXA1, HP, HS6ST1, IHH, IL17RD, KISS1, LEP, LEPR, LHB, LRP2, MED4, NOG, NSD2,
NUCLEOLIN, NUFIP1, PAFAH1B1, PAX3, PCDH8, PEX1, PEX14, PEX6, PITX2, POLE, PROK2, PROKR2, PTER, PTPN11, RAB40AL, RAF1, RB1, REN, RET, SEM1, SEMA3A, SETBP1, SF3B4, SGCE, SLC25A13,
SLC26A4, SMAD4, SMARCB1, SNRPB, SNRPF, SNRPN, SOX10, SPRY4, STAR, TAC3, TACR3, TBC1D24, TCOF1, TXNL4A, WDR11, ZFPM1
